TISSUES, CELL TYPES AND ENZYME SOURCES (part 3 of 6)
Homo sapiens, Enrichr library TISSUES Curated 2025

Set type: genes or proteins expressed in a tissue or cell type
Resource: https://tissues.jensenlab.org/Search

Genes, continued:
ECEL1, PEX11G, ADAM23, RBL1, LY9, TCF15, OTOR, ARFGAP2, PHC3, ARHGAP8, FRA10AC1, ZBTB26, FGF19, FBXL14, EPHA6, TSPAN32, LRFN1, SYT13, NT5C3B, TMC2, CHURC1, DDX56, DNM1L, MUC22, DOK3,
PIK3CA, TP53, CNIH1, MLLT3, KCNK1, RTF2, PCDH1, REEP6, COMMD3, STMN1, CTSV, CDH24, WDR26, GMFG, RP9, COPB2, AS3MT, SLC16A9, ABHD10, KCNK2, GJA4, MIOS, B9D1, ZNF841, SEC14L1,
UBXN1, GNAI3, KLF16, RNASEL, PCNX4, DNAH1, MOB3A, CCDC86, NDUFA6, PPP6R1, VEZT, ENTPD8, GREM1, CENPP, SLAIN2, KRTAP19-4, ARHGEF38, NFU1, RUFY1, TRAT1, SEC22C, FAM9B, RIGI, HEXB, PCDHGA9,
POLR3GL, RPL21, BRD9, CLEC18C, RADIL, PPP1R14D, IFT54, UBA5, LAX1, CCL4L2, MYADM, PTPN6, CCDC28B, SLC46A1, ST6GALNAC5, PSG9, BRAT1, PROKR1, HTR1A, SMARCD1, UQCR11, PWP1, VAMP8, ZDHHC2, TGFBR3,
CHN1, AGAP2, PRKCA, LENG8, PLS3, STK17B, ITPRIPL1, SKP1, GJB3, B3GNT7, SLC6A15, STK33, PIGS, AKIRIN2, ARL14, TRIM45, SNRNP70, LETM2, ZNF383, PITPNM3, GPR6, CEP131, PDE6A, MRPL1, FLYWCH1,
TDRD5, PNPLA7, QRICH1, ISM1, RCOR2, TIA1, USP33, PTAR1, KDELR2, RAVER2, LRIT2, BEND5, CYFIP1, CDH12, F8A2, URGCP, FEZ2, SEC16B, MUC5B, ASB9, RPS8, OR9A2, STK38L, SDK1, LRRC7,
VEGFB, CCR8, TSC2, TRUB2, TSLIG3C, IL1B, OR9A4, IFIT3, CCDC126, HSD17B2, LIPG, ZNF496, POLR3K, OR2T2, PLPP2, SLC26A6, CNMD, GCC2, NRTN, CABLES1, ZNF367, CLDN7, B9D2, UHRF1, SLC38A11,
ANKEF1, CRTC2, BPIFB6, CREM, WDR37, KRTAP20-4, UBE2G1, COQ7, HTRA1, MMP25, POC5, SNTA1, CCT6B, ADGRA2, KCNAB3, IRF2, MTG2, BMPER, TBC1D8B, MRPS18C, CFAP263, SLC44A4, GSKIP, ANKAR, RAB7B,
KLHL9, TENM4, NDUFS6, ESS2, ZSCAN25, ZBED8L, HLA-B, PARS2, ADTRP, NGB, RETSAT, AIG1, SMARCA5, VPS26C, CELA2A, KEAP1, CA1, ADAMTSL4, CTXN1, KLHDC8B, MTRF1, TMEM11, CREG1, OVOL2, DNAAF10,
TSPAN9, LPIN2, SLC38A2, KANK3, ADCY8, CIMIP2A, CFAP20, RTL8C, GOLPH3L, SERPING1, SULT2A1, NDUFB3, COMMD8, SLC25A36, ZNF461, LMTK3, PHYHD1, PPL, JUN, SLC30A2, EPDR1, KIAA1549, ZNF785, VCP, NADK2,
RANBP1, ARL6IP6, NOP53, KCTD6, DAZ4, RAB27A, ENKUR, CXXC5, CFAP54, LPAR5, NLN, PTER, SPRR2G, MAP2K4, SLIT3, NFKBIE, FNDC5, FTHL17, ABCD4, NRP2, DEAF1, TMEM59, WDR47, GTF2H2, PCYT1B,
PSME3IP1, ABCA1, HLA-DOA, CCDC8, PAG1, ATCAY, TXN2, VKORC1L1, TTF2, TTLL6, METTL6, UBN1, UBQLN3, FSBP, FAM53B, MRM1, POLR1E, ORC5, LRRC23, MAN2A2, ATP7B, SH2D3A, SRPRB, DLAT, ZNF608,
RRAD, BRD2, RBFA, VWF, PARK7, NMRK2, TMEM234, SLC17A1, LRRC8E, ADAT1, KIR3DL2, PITPNC1, HSD3B7, MIGA2, GORASP1, SYNGR3, NKAIN2, DAZ2, BACE1, BBX, PRPS1L1, BMP8B, RASGRP2, CHRNA2, ZNF251,
ADAMTS17, CCNY, TRIM38, BPIFA3, PGC, CELF2, ERCC3, NEU4, KRT6C, OR8K1, MACROD1, MAP3K9, SELENOO, HMGCLL1, PLEKHG2, CGRRF1, IGFBP6, ADAT3, NLRP12, RPRD2, RPAP2, ZPBP, ZNF875, SLC4A3, MOAP1,
IDO2, ECT2L, PDF, TCAIM, ATP5ME, SLC22A3, DDX50, AP3B2, UTRN, AMH, OPN1SW, SYVN1, OBSL1, RBBP8, EXTL2, GTF2H1, TFDP1, RANBP17, SPATS2L, SYPL1, NGDN, GYPB, LMO4, ARL6IP4, TFEC,
SYDE1, PLAAT2, PRKAG3, SFTPA1, TFF3, ENTREP3, TBC1D13, OLAH, EIF2D, MYB, KRT1, CLSTN2, TRIL, ACTRT3, VAMP2, NOC2L, CFAP299, YLPM1, SLC35B1, ZFR2, TPD52L3, DONSON, TMEM87B, RNF19A, ZNF212,
ZNF554, BAG4, GPRC5C, MEGF9, S100A8, MEA1, BOLL, RHBDD1, GDPD2, ZACN, PPIL2, BOD1L1, VTI1B, PABPC4L, CLCNKB, PRPF19, ZNF814, UGT8, MARS2, ART3, RIMKLA, ATP2A3, NABP1, MYO3B, MAPDA,
ALYREF, CDCA7L, KRT12, PLAA, SERPINF2, SCAMP4, VMA22, PPM1B, TMEM106B, CYP27B1, PIGR, AFG2A, GPR34, USP20, MAPK15, MAP2K1, IHO1, APH1B, ALMS1, HSPH1, AKAP8, PABIR1, CD3D, AGER, HMGN3,
SLC22A1, E2F6, CTSO, GSX2, WARS1, IPMK, TMEM9, PLEKHM3, ENPP4, IFNL2, GGA2, PRXL2A, TRAF3, TRIM23, MARCHF8, PTP4A1, VSIG10L, VPS35, CPA6, CHEK2, CIB4, ARFIP1, LY6G6F, PCM1, NUDT10,
BUB1, ABR, ADAMTS18, MCM8, ERVW-1, MED31, SLC47A2, IL36G, AGPAT1, AP5S1, MMP8, DRD3, ZNF470, DDX19A, SLC46A3, NFYB, ZNF107, MTTP, RBMS2, HLCS, PSME2, SLC30A7, PCDHGB6, UGGT1, TYK2,
EDNRA, AGBL4, APEX2, CCL27, MTMR10, NEK9, DCUN1D2, TMEM123, JAK2, TPSB2, CYB5R2, SIAH2, ARMC9, FBXO33, KLHL20, UBXN2B, GPR173, CRYBB2, SUPT20H, CEP170, PCTP, RBPMS2, ANTKMT, EPPIN-WFDC6, WLS,
TRPM6, MYBPH, CCNJ, MTFP1, KSR2, PSG8, KRT17, PIK3R3, SELENBP1, PROX2, SLC6A5, SELE, CYTH3, LAMTOR5, ISCA2, GLDC, TMEM161A, F9, INS, DGKB, RPS15A, MCMDC2, DUT, PTPN2, GPR87,
SLA2, TSC22D1, WNT10A, GCNT2, PCDHB3, AAGAB, UPRT, WNK4, CRTC3, ADPRH, CYRIA, SC5D, SPRTN, LMBRD2, ZDHHC22, GNS, RSPRY1, RNF112, CSGALNACT2, SLC6A6, SPRR2E, RAP2B, ANP32A, TLR10, HDAC9,
ADRA1D, OXER1, DENND5B, PLCB1, SCAMP2, NCAM2, DYNC1I1, ZHX1, HEPH, USP37, ATP9B, ENTPD3, CACNB1, CXCR3, CDC50A, RERE, SPATA31F1, S1PR5, ZNF844, ABLIM3, LRRC34, PCOLCE2, ZNF619, PFN4, GML,
MKX, PPP2R5C, PTS, TOGARAM1, ZNF362, ASB16, ZNF146, MAP1LC3B, ANKRD42, DEFB4A, NCOA2, BTBD7, TNFRSF1A, SUPV3L1, PDHA1, LYPD6B, PGM2, ILF2, CAMK2A, CYBA, AMER2, TRAPPC4, GPC6, NUCB2, SLC46A2,
MT2A, CDC42SE1, SETD1A, MIEF2, INIP, MEN1, ST3GAL2, WWTR1, SLF1, EXOC5, DHDDS, PNRC2, C4BPB, ADA2, B4GALT1, USP11, CCDC66, HARS1, FAM111B, ENTPD2, ECI2, DNAH8, IFT140, EPHX3, CHRNB2,
TAF5, TARS2, PPIL6, IPO9, GLMP, PBX1, HSPA14, TMC3, OR56B1, GDPGP1, APOA5, DERPC, NETO2, FOSB, PDCL2, CPA5, VIT, RPS6KB1, RNASE4, ELMOD1, ANGPT4, MYCL, RPGR, PSMD6, SNRNP35,
UGT1A8, MOGS, RHBDF2, PCDH18, NMBR, HSD17B11, MRPL40, PTGDS, TEX261, RNF139, CDC73, TMEM138, CAPN9, UGT2B7, DYNC2H1, FCRL1, FAT2, AK8, BCL2L14, GABRP, SERPINE1, NANOG, AMELY, PSMC4, FAM209B,
IRX3, RGMA, SPMIP10, APOBEC3G, RGS3, SETD3, C1QTNF5, FUNDC1, ZNF563, TRIM40, WSCD1, TTLL3, COL6A2, NFE2L1, VPS41, MRTO4, OSER1, TIMM17A, PRPS2, METTL16, DNAJB9, UNC13B, PCDHB6, CCT8, POLR3B,
PGAM4, BCAR3, PSMA7, SRMS, GIMAP7, PSEN2, GABRB2, MICALL1, UGT2B15, AMER1, VPS52, DDIAS, ADAMTS12, SMN1, XCL2, CXCL13, ADAM28, PIK3AP1, ZDHHC8, ADAMTS8, GNB1, STXBP4, SIRT3, B4GALT3, CHRNB3,
NT5DC4, OLIG2, TBC1D23, FLG2, GPR174, ACSL4, AIDA, PLEKHB2, KCTD15, SDC2, THSD7B, SLC7A3, DYSF, PSMD4, PABPC1L2A, ZC3H12B, NAPB, PRSS35, VPS37A, PCBP2, IFFO2, NDUFA10, ITLN1, SPACA3, BBS7,
CT83, CACYBP, PDCD6IP, FNBP4, ANKS1A, LYPLA1, LCORL, ESYT1, DHX36, RXRB, MAGED4B, SACK1B, NUDT5, CTSW, EGFL8, RBM28, TRIM9, HOOK3, POFUT1, DSG2, XRCC5, MOBP, GPR27, ASPHD2, FUBP3,
PTBP3, TMEM239, NDUFA11, RBM14-RBM4, DYNC1LI1, GPR21, GSTA3, HPSE2, CYP46A1, KIAA0232, SPINK5, LUC7L3, IL12RB2, MAMDC4, GBP1, CRYGN, SCART1, SNW1, DSG1, ZC2HC1A, ZNF721, ZMIZ1, TCEAL8, ZNF385B, CLTRN,
OXCT2, PRXL2B, ARFRP1, AP5B1, SLC16A3, ANKRD50, RAC2, LSAMP, SRP68, PER2, RNF183, TRAM1L1, IRS4, SFXN3, RSF1, VNN2, LNX1, ZCCHC7, TCHP, AGPS, OR1C1, MYT1, HYPK, ESCO2, BTBD1,
ALKBH2, GLG1, MC5R, PRM2, PRRC2C, STAMBP, IGSF6, YDJC, IL17RE, LAMC3, GJC3, MCM3AP, SEC14L3, CFC1, UBC, ABCC4, FRMPD4, CACNB2, SLC7A1, PRKG1, CD209, PTOV1, PCCA, LILRA1, ACSBG2,
SLC6A8, EIF3E, HSPA1L, IRF3, VSTM2L, ANKS4B, TMEM176A, ENHO, HDHD5, REG3A, MEGF8, CHPF2, DDX24, APOM, DEFA4, PARP3, LMO3, HCN4, NOTUM, NSMCE4A, LOC102724560, PCDHGB2, WDR70, DYRK2, INTU,
CAPN5, DNASE1L3, OTUB2, SOX3, TRIM49, PPP1R1A, RNASEH2B, BST2, SAMSN1, DCAF12L1, PAPPA2, BSDC1, MAL2, DHRS3, CDH22, MED11, ZNF692, CLEC1B, JUP, GNAI2, MMP3, MIIP, LGALS4, ANAPC2, ALDH1A3,
RABEP2, GNGT2, WIPI1, PTPN21, ZNF789, SNX25, NHLH2, PANX1, RNF2, SETD9, ATP1B2, CLMP, IFIH1, TBC1D31, ZNF835, ANKRD49, RNF166, LIAS, CRYGS, KCNH7, RAB11A, COL5A3, CFAP97, ZNF765, CTXN2,
ABHD12, THAP1, SDF4, H1-10, HTR3C, BCL9L, FGF18, ZFTRAF1, ICOSLG, FAM13A, CX3CR1, ZNF711, ST8SIA3, AMT, SLC43A3, MYOT, SERPINB6, OSBPL6, HPCAL1, NAGS, RCC2, PPFIA1, ZNF7, SH2D5, TMPRSS15,
ZNF628, ADAMTSL5, ACBD3, SELENOH, RAPGEFL1, LIMA1, CBX3, ADGRA3, SLC27A5, SLC35E2B, NDUFAF1, HSPA8, TPD52L2, TBC1D3I, PDE6G, CCDC107, PCSK5, THEMIS2, GLCE, FTSJ3, PLA2G10, GOLIM4, TAB1, FOXO3, APOBEC2,
PLCB2, SNAI2, RELN, RPL22L1, FPGT-TNNI3K, BDKRB1, RGS12, KDF1, DENND5A, TAF1C, HAO1, NDUFB8, PPP1R16B, ADRM1, NT5C, CFP, SLC25A22, EXOSC9, JAKMIP1, SOSTDC1, TMPRSS11A, TMEM106C, MUC13, TRHDE, MGST1,
RPAP3, CDC50B, LRRN3, ZNF117, RING1, FMNL1, DCTD, COQ3, GOPC, TSLIG3A, ZNF839, SNU13, HEMK2, DNAAF1, FNDC7, RDH10, TBC1D19, TRABD2A, PLD5, CRYBG2, TCP10L, AHCYL2, SLC35A4, FBXL18, RRM2,
PHYHIPL, ACOD1, IFT70B, SHARPIN, ECRG4, PELI3, KRTAP4-5, PSMB7, PHACTR4, PSTPIP1, MAP2K7, CORO1A, VXN, ALS2, DSC3, OR51G1, SLC7A8, DEFB104B, SLC28A3, PYGO1, BICDL2, CALCRL, AP1M1, ARMC1, CWC25,
TMEM256, RASAL1, BZW2, PTX3, TNFSF9, NTN4, DMKN, RTN4R, TGFB3, LRRC4B, SEC61G, OR6A2, EMX2, PCDH15, DNAAF19, LRRC14, ADRA1A, SELENOT, TOMM70, TMEM151A, SERP2, LYRM4, AGBL5, CRX, ACTL7A,
KRT6B, MIS18BP1, CEP78, MAP3K15, NECTIN4, P3H1, HRH4, WNT7A, PLEKHH3, ANGEL1, KCTD9, GIMAP1, ZNF581, AKR1B15, F13B, DENND6A, ANKLE2, ZFAND3, HABP2, ZNF473, LRCH3, CCL13, SARNP, PPTC7, ZC3H3,
SNX30, RNF34, VAMP7, MAPK8IP2, SPINK2, TRMT13, IL6, PRPF6, MGAM, SLC52A1, PGM5, LRRTM1, DCAF13, SCMH1, METTL22, SEC31A, VWA2, KCNA4, ROBO2, CA10, HSPD1, DENND1C, PCSK6, SLC13A2, MB21D2,
GSTM3, TSPYL2, SOX12, CXCL12, GPATCH1, ZNF433, ZSCAN16, DENND4A, TRAF6, GRIA4, LY6H, SLC30A5, ADGRL4, OXNAD1, GOLGB1, POF1B, TCAF2, PSMC3, CCDC12, CACNG2, GTPBP6, RSPH9, IL13RA2, BABAM1, NIPAL4,
MAP3K10, PLXNC1, PAX3, FBXL13, ZBTB10, ENDOG, CSDC2, PCDHB8, CST5, CEP192, HSPA4, KIF26B, ANKFY1, GLUL, FUT7, PCDH12, GSN, MCOLN3, TNFSF11, EEF2KMT, CSKMT, BOLA2B, TIGD4, HOXB3, CD207,
MUTYH, PHF5A, CSN1S1, POLR1B, TREML2, UFD1, ASPH, STAC3, ZNF329, DLGAP3, HDGFL2, CHD3, TMEM231, ZNF577, FUZ, PGRMC1, ARHGEF7, MLF1, AGGF1, OASL, BRWD3, PCNX2, U2AF1L4, LONRF3, NXN,
TYMS, ZFHX4, HADHB, ZNF616, RAB27B, RPLP2, SUPT16H, KIF2B, PTEN, POLR2M, FGF16, TEK, CCDC88C, MRPL47, KGD4, KAT6A, IAH1, GPX2, TIMM21, F7, EML4, CDADC1, LYPLA2, DPPA2, PTPRN2,
LMF1, CDC7, ADIRF, GREB1, ECM1, NUAK1, TPT1, BARHL1, TMEM101, ALCAM, MLANA, ZNF358, UTP3, CEND1, PLEKHM1, LRG1, ADCK1, METAP1, KDM4C, PFKL, FREM1, DEF8, NR1I3, COL13A1, RGS21,
SNF8, AGAP3, OSGIN2, MAP4, RYBP, TRAPPC12, TMSB15C, MORC1, HDHD2, MAP2K5, ZNF286A, BTG4, CGN, IGHMBP2, LOC102724428, RHEB, ZDHHC16, CLMN, THBS4, PIGW, POC1B, UBE2W, TANGO6, SLC25A44, DEFB105B,
CNDP1, LDOC1, ATP8B2, GFUS, TSHZ2, IBA57, PPP1R12A, CHRM3, RPUSD1, CDH23, PLPP6, CKMT1B, PLXNA2, NPTX2, GPR157, SKIDA1, APLP2, MYO1G, BOLA1, SCLT1, LAD1, GRID1, SRARP, CDK17, VPS37C,
TERF1, ZNF831, GANC, GDF6, LSM4, MAP3K6, EMP2, MCMBP, AKT3, CDH8, CD2, GABRG2, ZNF700, ARPC1A, CREBZF, SORBS1, MFAP5, PYCARD, HP1BP3, RSRP1, C4A, STAT2, CD72, CCDC127, STIMATE,
TCP11L2, NRCAM, KRT20, CLEC1A, STX17, BMP1, HEMGN, KLHL5, LANCL2, INSC, PHF10, SNAI1, NR2E1, NSUN7, CDC25A, ZNF528, ATP11C, CYP4F2, PLEKHG3, NHLRC2, ZNRF2, PCMTD1, TMEM150A, DUSP13A, INO80E,
CFAP184, CXCL5, DNAAF5, CDC42EP1, FANCA, KCTD3, TAS2R5, RBL2, CDC20, DMRT3, FIGLA, STX10, NOP9, IARS1, PPIF, TUT4, COL23A1, MGAT4C, SOD2, FNTA, MEOX2, AKR1C1, UBE2L6, SHISA4, GPR31,
KRTAP5-4, SNX4, AGL, ITIH3, KIF27, OMG, HMG20A, GEMIN4, CCL18, INTS10, TAGAP, RNF141, YPEL1, FOXJ3, BCKDK, DHX15, MUC3B, ASIC4, NPM2, SLC14A1, YTHDF3, ALG2, PHKB, PRRC2B, PPP1R15A,
PKD2L2, ZNF787, TMEM176B, TOR1AIP1, SETBP1, CPNE1, ATP1B1, TBP, NAA15, SCNN1G, TSPYL6, NCKAP5, MLXIP, ZNF705B, SLC4A1AP, STAT3, OTULINL, RPL23, CDC16, RAB3GAP2, HSPA12B, ZP4, SLC13A5, RDH8, SLC43A2,
CDC26, LRFN5, PTPRG, TSC22D2, AUTS2, TSPAN1, FAABTP, AZU1, NFE2L3, CFAP58, ODAM, LIMK2, CCDC170, CDIPT, MAD1L1, TSC22D4, DNAJC18, DGCR2, ARID4A, NKIRAS2, B4GAT1, ADRB1, AIPL1, CDCA2, AKAP11,
CCDC97, PDCD11, ST20-MTHFS, GATA1, KIFAP3, RGS6, TMEM171, AHDC1, BAK1, NDUFS5, ACTC1, CHL1, SHISA9, VPS45, MKS1, NFKBID, ADGRV1, SCGB3A1, OR4D1, GPS1, TIMD4, CHIC2, SLC25A4, KRT72, BLK,
ATP6V0A1, SERPINA1, HNRNPH1, HAUS3, JPH2, RCBTB2, VANGL1, TMEM107, SACK1A, HSH2D, ADPRHL1, ARHGEF12, NME1, CCT3, MS4A12, IGFBP4, DDX41, SNRPG, MOSPD2, CRB3, HCRTR1, ZNF350, TOX2, MXRA8, TRAPPC2L,
RGPD2, PAX2, FSCB, METAP2, SYNPO2, CLIC2, HABP4, EMD, CCDC102A, ATP6V0E2, SEC14L2, CSDE1, FOXS1, CFHR3, DCTN2, SPATA31D1, EIF1AY, BANF1, PPARD, STRA6, WDR20, FABP2, PRKCB, PLEKHF2, KCTD8,
EMP3, ARHGAP4, OR7C1, ZRANB3, OSBPL2, ASAP2, ZNF574, IL17D, RPL38, CCZ1B, DNAH2, FGFR4, PHPT1, RFFL, MTCL2, LGI3, ATRIP, AVPI1, SLC38A1, VGLL4, KCNMB3, MYBBP1A, ZNF716, MAP7D1, ZNF326,
GRB2, PDE11A, PLA2G1B, OR11A1, PAQR3, QRSL1, CAMSAP1, ZNF197, CEP95, PLXNA4, SPINT4, POLR3D, FAM234B, AQP2, LRRC24, GPER1, SERPINA10, NCALD, CLDN19, S100A7, RELB, MSMP, POLR1H, ZNF701, MSANTD1,
LGR6, GTPBP2, SSR2, FUCA1, ELMOD3, LILRA6, HSD11B1, LMBRD1, SIGLEC6, MAGEA10, PAFAH1B2, BICRAL, SRRM4, SH3RF3, ATP23, KIF25, PRPF4, EMC3, UBE2S, PTK2B, GAK, MTCH2, NLRP5, ITPR1, ESF1,
PSME1, NDUFV2, ALKBH3, CENPX, PPM1A, GNLY, MAPKAPK5, HMGCS2, INHBB, TRIP11, ASB17, ARTN, PARD3B, ZMYM5, CDC20B, VSIG10, GFRA3, MATCAP2, BCAP31, LRTM2, SMIM18, NAE1, METAP1D, CCDC110, WASHC2A,
SPATA24, CSPP1, ITGAV, SOX10, NKD2, TRAPPC13, TMEM150C, SPRED3, KLF15, THOC3, WEE1, POGLUT3, LGALS3BP, TTI2, CDC14A, HCFC2, TOGARAM2, ARHGAP39, CCL5, PRCC, ADORA3, HPCAL4, ELF3, SLC7A11, DDX25,
UROD, CTSD, FGGY, CNKSR1, CBY2, CD46, HLA-A, PARP8, ZNF483, FBN2, TMEM69, SLC34A3, ZBTB42, ERCC6, MED22, PREB, SLC45A4, CFAP161, STOX2, TANC1, HAP1, AK6, EFL1, LIX1L, AP4E1,
PIGN, IER3, RNPEPL1, MMP14, IGF2BP3, TAC3, PCDHGA5, KAT6B, PAPOLB, HSBP1L1, RTN4RL1, ARHGAP21, PCDHGB4, UCK2, RNF8, RUNX1, FOSL1, CCT7, GLS2, RBM27, MEP1B, FASTKD2, LRATD2, GRIK3, TEX22,
RDX, SEMG1, USP53, CYP2C18, CD40LG, PRKAR2A, PNPLA5, MPG, BDNF, PDLIM3, ZNF462, CDH5, PPP2R2A, SLC13A3, SCN4A, CCN3, SLC15A2, PROK2, CLCA4, SSC5D, GLP1R, DNAI2, KRTAP9-3, CERS2, AOC1,
CASP4, ZNF451, DNAJC27, TOMM5, EIF4EBP1, FOXO1, THAP11, ART4, TBC1D17, SERHL2, ITPA, LURAP1, PNPLA4, C5AR2, PSRC1, ZNF474, PAAF1, ZBTB46, LIPN, GRAMD4, TUBG2, ZSWIM5, MAOB, DRC11, UNC119B,
SLC71A2, OR2AG1, SEC23IP, SEMA4B, NDUFAF6, APOL3, CYB561D1, KCTD1, RANBP3L, TCN1, PCDHGB3, CKAP4, ZNF575, MAN2A1, SPAG1, COG7, GPR15, STK40, CACNB4, BAG2, CCR1, ASB14, GHRHR, ZNF683, PGPEP1,
INSRR, OR51S1, EBI3, FEZF2, CEP19, ASB11, IL15, DNAAF4, PHLDB1, ANKRD13B, DHODH, BTG1, PXMP4, ZDHHC14, PMVK, TSKU, SMTNL2, UBR2, ADNP2, PLCXD1, ABCC1, CD53, PRR13, CBY1, NAA38,
CAV3, SCAPER, PECAM1, MYO1A, UNK, MDH2, PSG3, HFE, CEBPA, ESYT3, KRTAP3-2, ITGB1, AMPD2, DMGDH, LDHD, GLRA3, EIF4EBP3, GALK2, TIGD1, ST3GAL3, SPATA2L, BCL2L12, SSNA1, RPL8, C1D,
CALR3, CDKL3, CIZ1, ABCA10, TMEM178B, KRTAP19-1, PTPN3, RERG, ALPK3, NKX6-2, GADD45GIP1, ASB4, TOPAZ1, OLFML3, RNF180, GIGYF1, ZNF334, NSMF, SPAG5, NAT10, SMCO3, APOF, PRMT9, TSPYL4, RECQL4,
RGS5, SIRT1, CABP7, ETNK1, PRKCQ, RHEX, MAPKAPK3, WNT2, KCNAB1, C1QL1, ENOX2, RHOBTB1, CBR4, OR7A10, MSN, FTSJ1, RAB3A, CHEK1, SLC17A3, ZCCHC3, ERCC2, DENND2A, TECRL, HUS1B, KCNN4,
LALBA, TNRC6B, MRPL51, VTA1, DCAF5, PIDD1, L3MBTL2, TIMCC, CHRNG, RIC8B, ZNF420, GOLGA7, VPS54, RPS25, EVA1B, ENTREP2, AADAC, CP, TOM1, CH25H, NGEF, ZNF570, CREBBP, POMT1, LRRN1,
GABRB1, NUF2, COPS7B, RABL3, ZNF430, NACC2, SQOR, HDAC5, PRDM9, DPEP3, SLC26A9, SVIP, DCTPP1, SNCA, SVEP1, CDK5RAP3, XRCC4, DHRS7, MRPS31, NPR1, CTRL, PCP4, SCN10A, SETD6, BCL2L15,
RXRA, PEG10, SP2, TRMT6, FAM107A, WNT5B, AP2B1, AKNA, RSPH10B, NCR1, MAGED1, AKR1C8, IL3RA, OR2AT4, ALKBH1, CEBPD, ARG2, GJB5, MIPEP, KDM5A, MAP3K4, UBTF, NOL10, DYRK1B, ANKRD37,
GNA13, RREB1, UBD, HAPLN2, KRT78, WFDC11, NUDT7, FRMPD1, TMEM250, LRP3, NXPE4, SERINC1, GJA5, HSFY2, BMP2K, SEPTIN8, SLC25A16, SAMD7, RPS6, TAF7, PSME4, DYNC1I2, NMT1, CCHCR1, BCL9,
NKX2-5, SLC16A1, MORC2, NIM1K, RPL19, RASGEF1C, SEMA7A, DHX34, DDO, RHOXF1, SLC25A45, PDIA4, FKBP6, LRRC37B, CNTROB, ZNF703, ZNF189, ARL14EP, RAB20, PARP16, SLC39A1, KCNJ8, TRNAU1AP, AMBP, AFG3L2,
CTNS, IQSEC3, PPIP5K2, CD5, GRIK4, MTX2, SMPDL3B, TNN, MAP1LC3A, SLC2A1, IGSF9B, HSPA1B, ATOH8, MSH4, CXCL6, SLITRK6, FYCO1, PRKAB2, TRAF3IP3, MYO19, LRRFIP1, UTP18, CNBD2, FZD4, GABRR2,
ZKSCAN1, OR5B2, PPBP, STRN, LMLN, ZNF786, CTDSP1, SULT1A4, SVOP, SCAND3, AKAP1, JUND, TRAPPC2, BLVRB, CHMP2A, GDE1, NXF1, SLC27A2, ALOX5AP, PRPF3, PACSIN1, PGGT1B, NLRP3, IL21R, SYK,
ZNF165, EZH1, CNNM1, PHC2, PCDHA11, IGSF1, RPS6KA3, CLSTN3, TICAM1, DMRTC1, SLC19A2, TUBGCP6, ANKRD23, PRODH, RAB32, LYSMD3, L1TD1, P2RY2, EFNA2, ERVMER34-1, NPAS4, IKBIP, DYNC2LI1, DPP8, HOXA3,
EIF4EBP2, FCN2, COA1, ITM2A, FAM9C, KNTC1, RNPS1, CETN2, TPM1, FAAP100, ANKRD36B, SKIC8, PPP4R3B, FRAT2, STING1, ZFP42, HIP1, POLR2A, LGI4, FOXN2, BPNT2, IMPA2, SPNS2, NUGGC, SDR42E1,
DDX39B, KATNAL2, SLC39A14, PHIP, EDN1, ZNF821, MTERF2, TFAP2C, TEKT5, ISY1-RAB43, FUT4, GLP2R, REXO5, CARD9, PCOLCE, ZNF561, MAGEA3, TAS2R31, PATL1, SFSWAP, POMGNT2, TBC1D24, PITPNA, PRSS22, CD4,
CLPTM1, MAP9, RECK, SMARCD2, ICAM5, VPS25, SQLE, MEX3D, VIPR2, B3GALT2, MRPS26, OR10A4, SH3GL1, DCAF6, MRE11, PTDSS2, PON1, PLEKHJ1, DDX23, SPSB1, ZNF668, BOD1, WIZ, PLEKHA1, PYCR1,
TAF7L, ENTPD1, UVSSA, PARP11, SMTN, HPS4, PANX2, XPO7, ATXN10, ZNF302, ADRA2C, TMED6, KCNQ2, MYOZ2, TNFAIP2, DAAM2, EDN3, CCL23, KRTAP19-7, ZIC1, LRRC28, ADCY4, MSH5, CORO2A, FGF17,
FGF10, JAGN1, DSEL, TM9SF4, NUDT15, KRTAP21-1, SERPIND1, NLGN4X, THAP4, TIPRL, GATM, NEIL3, YIPF7, KMT2A, CELF1, ZNF160, IFITM2, GAS2, NECTIN1, KIAA0319L, SLC35E1, ATAD5, INTS1, PYHIN1, HCLS1,
RRAGC, MAFG, LONRF2, IL13RA1, AAAS, RBAK-RBAKDN, TBC1D16, FAF2, STX7, CXCL1, PMEL, CWF19L1, DCP1A, SYNDIG1, RTP5, TMC7, SPECC1, ALDH3B2, HBA1, CUX1, CDH2, WDR6, ZNF836, ACSL1, SBDS,
ZNF12, C1QC, YIPF4, FIBIN, TMEM39A, BAX, ZBTB32, SPATA1, SLAMF1, ASAP1, ADAP2, MSH2, TMEM47, ITPK1, ARHGAP31, CLDN1, SSMEM1, DCST1, HYDIN, ARRDC1, OSTN, MCRS1, HTN3, PRPF40B, RIOK3,
GRAMD2B, WBP4, BTK, MYO7B, CIMIP4, CER1, SYNGR2, FGF1, TCAP, TJP3, MUC5AC, TNFRSF14, DYNC1LI2, KLHL35, PSEN1, DNAJC4, GIPC1, KATNBL1, MICAL1, ZNF439, MAP4K3, GSDMC, LRIG2, RPS15, PHF21A,
CETN1, OR2L2, PSME3, GOLPH3, DEK, KEL, LAS1L, HOXC10, FCRLA, SLC3A1, STX8, CIDEA, TMEM98, ESRRG, PDIK1L, S1PR2, ERLIN2, RAB40B, MERTK, BOD1L2, GTPBP8, RNFT2, NDUFV1, OPRPN, WDR90,
DAB2IP, PCID2, AP4S1, KCTD20, H2AJ, LIN9, CHRDL1, TUBG1, PEX14, WFDC1, HEATR3, HMGCL, ARV1, MRPS17, ZNF550, POP7, MTDH, FITM2, CMTM3, SLC1A4, UBN2, MBOAT1, G2E3, EGLN3, ASL,
MARCHF6, STOML2, SELENOM, OGA, TVP23B, TMEM126A, APPL1, STK24, CDKN2B, ACSF3, RNASE11, LEP, ZDHHC11, ZNF587, LYRM2, TBC1D1, SCNN1D, ZBTB33, NAA40, COL20A1, ACACB, LPAR3, POU6F1, PCDH20, RHOBTB3,
TERB2, PTGES3, AK7, ZNF736, BMP6, ARL6IP1, MN1, ELL, IDH3G, ISYNA1, FBXW9, CHMP6, DIMT1, CCDC69, TAX1BP3, HSD3B2, OTP, GPR22, PLEKHG1, MRPL13, POLR1F, IL1RAPL2, TSPAN2, SUCLG2, OLFM2,
ARL2, KCNK6, MSI2, RSPH1, FUT9, SNIP1, MYF6, GABARAP, PPIA, MYH1, TRIO, SIVA1, GPR68, ARL17B, SFMBT2, BORCS7, PTGS2, AKAP3, UBE4A, GPR63, ATG2A, CLEC4M, MYH2, MESP1, STX2,
NCSTN, JHY, RASD1, IPO5, ZNF432, SHC4, SULT1C4, IVL, ADAM29, ALPP, FAM149B1, ADGRF5, CNEP1R1, MYLK2, SAMD4B, CPSF3, MITD1, DSPP, MT1A, CLDN8, NECAP1, MAGI2, ZKSCAN5, EDEM3, DYNC2I1,
ADCY2, USP4, SPACA4, CD84, ATP13A3, RICTOR, FRMD1, HAL, CNTF, FGD1, SECTM1, PINX1, EIF6, TESK2, MAP6, HTATIP2, CST9, MARCHF7, TVP23A, ORC3, CHD6, SCAF11, UBE2V2, SFTPD, BLOC1S6,
PHTF2, MACC1, CAPZA2, FBXL2, H2BC4, SIKE1, PARP6, RBM19, DRAM1, RGSL1, ZNF254, FMC1-LUC7L2, NEMP2, KMT2C, SLURP1, ZNF691, PARP4, PCBP4, DIS3L, POU3F3, LDLR, PIGM, RNASE12, AQP8, CDK12,
RTN2, DOCK2, XRN2, PRKCZ, FAM156B, MASP1, LCE6A, TRMT61A, BRD4, SELENOF, SMIM8, SLC31A2, BCO1, ZNF75D, COX18, ZNF449, RYR1, GNG12, IRS2, SCARB1, KIF9, ITPRID1, FEZF1, RBSN, FRMD3,
IFT88, MUSK, OR10S1, LZTS3, PCDHA10, TRAPPC1, TSPOAP1, STK4, EML6, SDF2, SGIP1, TENT2, OFD1, RELA, CDKN2AIP, SUSD5, ATP1B3, TIMM23, IPO7, MASTL, ARL11, TUBGCP5, WNT8B, GPBP1L1, DCUN1D4,
LRBA, CLVS2, HIBCH, CCL8, RABL6, DRD4, POFUT4, TMED1, QTMAN, LIG4, STUB1, HTR1D, SOD3, LDLRAD4, HAUS8, GPR155, ITGB4, ACTL6B, DR1, USO1, FOS, CATSPERG, UNC45A, PIH1D1, MAFF,
WNT1, KRTAP4-11, TEX11, KRTAP26-1, CDON, CRYL1, NTRK1, ORMDL2, GDI1, GYPE, VSTM2A, CDK5R2, DLX2, ASB1, RNASEK, STX3, FAR1, EMILIN2, TET2, GPATCH11, DAZAP1, NDUFA9, DTL, POFUT3, MAGT1,
SDC1, ELAC1, SEPSECS, TACR1, ZBED4, PUS7L, VPS13D, TESK1, NIPAL3, RIC1, AFAP1L1, ASAH1, RNF113B, APLNR, CSF1R, CFLAR, ACSM2A, RTN1, RPS20, MYH7, QDPR, BTN3A3, CRYGC, BNIP2, TRIM35,
RAX2, HOXA10, VLDLR, HMX2, FSD1, HMGN4, CBR3, BAG1, KRT74, BEND6, LMO7, MNS1, ZNF48, SYT1, CEP350, UBE2A, FASTKD4, BEND4, TBX3, TXNL4A, CNPY4, KHDRBS1, CYP11B1, CEACAM8, GATD3,
GK, PTPRZ1, ACBD6, SEPTIN6, CXCL10, CA5A, PRH2, TUBA8, RPS27A, MCHR2, MST1R, SGMS2, KRT18, DOK2, ASPN, NXPE1, WDR19, NFKB2, POMGNT1, ZNF471, RPS6KA6, TGFB2, WDR45, HOXA9, RXRG
